# GOBP_UMP_CATABOLIC_PROCESS

Organism: Homo sapiens
Source: MSigDB 2026.2.Hs, GO biological process

UMP catabolic process

Members (8):
DPYD DPYS NT5C NT5C3A NT5M UPB1 UPP1 UPP2

Exact source: GO:0046050
